Organism: Bos taurus
Source: Gene Ontology annotations
Aspect: biological process
Evidence codes: IBA biological aspect of ancestor; IEA electronic annotation; ISS sequence or structural similarity

Genes annotated directly (13):
- ELOVL3 (ELOVL fatty acid elongase 3): involved in, IEA; IBA
- TECRL (trans-2,3-enoyl-CoA reductase like): involved in, IBA
- HACD4 (3-hydroxyacyl-CoA dehydratase 4): involved in, IBA; IEA; ISS
- ELOVL6 (ELOVL fatty acid elongase 6): involved in, IEA
- E1BBK7: involved in, IBA
- HACD2 (3-hydroxyacyl-CoA dehydratase 2): involved in, IBA; IEA; ISS
- ELOVL7 (ELOVL fatty acid elongase 7): involved in, IEA; ISS; IBA
- ELOVL4 (ELOVL fatty acid elongase 4): involved in, IEA
- TECR (trans-2,3-enoyl-CoA reductase): involved in, ISS; IBA
- HACD3 (3-hydroxyacyl-CoA dehydratase 3): involved in, ISS; IBA
- HACD1 (3-hydroxyacyl-CoA dehydratase 1): involved in, IBA
- ELOVL5 (ELOVL fatty acid elongase 5): involved in, IEA; ISS; IBA
- ELOVL2 (ELOVL fatty acid elongase 2): involved in, IEA

GO term: very long-chain fatty acid biosynthetic process
The chemical reactions and pathways resulting in the formation of a very long-chain fatty acid. A very long-chain fatty acid has an aliphatic tail containing more than 22 carbons.
Identifier: GO:0042761
Synonyms: very-long-chain fatty acid anabolism; very-long-chain fatty acid biosynthesis; very-long-chain fatty acid biosynthetic process; very-long-chain fatty acid formation; very-long-chain fatty acid synthesis
Parent terms: is a very long-chain fatty acid metabolic process; is a fatty acid biosynthetic process
